GO term: oxidoreductase activity, acting on the CH-NH2 group of donors, oxygen as acceptor
Species: Candida tropicalis MYA-3404
Database: Gene Ontology annotations
Description: Catalysis of an oxidation-reduction (redox) reaction in which a CH-NH2 group acts as a hydrogen or electron donor and reduces an oxygen molecule.
Identifier: GO:0016641
Parent terms: is a oxidoreductase activity, acting on the CH-NH2 group of donors
Child terms with annotated genes: pyridoxamine phosphate oxidase activity (2); monoamine oxidase activity (4)
Aspect: molecular function
Evidence codes: IEA electronic annotation

Genes annotated directly (2):
- DAO1 (Dao1p): enables, IEA
- IFG3 (Ifg3p): enables, IEA

Further genes annotated to more specific terms (4):
- AMO2 (Amo2p)
- PDX3 (pyridoxamine-phosphate oxidase)
- AMO1 (Amo1p)
- CTRG_03198 (pyridoxal 5'-phosphate synthase)
